# GUCUUGC

Organism: Mus musculus
Source: miEAA, miRBase Seed family mature

microRNAs (1):
- mmu-miR-431-5p
